Compound: naproxen
Species: Homo sapiens
Database: DrugCentral

Targets (4):
- AKR1C3 (aldo-keto reductase family 1 member C3): pIC50 6.32; enzyme
- AKR1C2 (aldo-keto reductase family 1 member C2): pIC50 4.5; enzyme
- PTGS1 (prostaglandin-endoperoxide synthase 1): inhibitor; mechanism of action; pIC50 5.16; enzyme
- PTGS2 (prostaglandin-endoperoxide synthase 2): inhibitor; mechanism of action; pIC50 5.6; enzyme
